# Juvenile pauciarticular chronic arthritis

Organism: Homo sapiens
Source: DisGeNET, all sources
Class: Disease or Syndrome

Score 0.3 or more (7):
- IL2RA (interleukin 2 receptor subunit alpha)
- IL2RB (interleukin 2 receptor subunit beta)
- PTPN2 (protein tyrosine phosphatase non-receptor type 2)
- STAT4 (signal transducer and activator of transcription 4)
- ANKRD55 (ankyrin repeat domain 55)
- CD247 (CD247 molecule)
- PTPN22 (protein tyrosine phosphatase non-receptor type 22)

Score 0.1 to 0.3 (19):
FAS, ZFP36L1, RUNX1, CCR3, IL6R, LNPEP, LTBR, ATXN2, STAT1, TYK2, UBE2L3, TIMMDC1, COG6, PRR5L, RMI2, LINC01104, JAZF1, CARINH, LINC02341

UMLS: C2931171
